# RP11-461A8.1

Organism: Homo sapiens
Source: miEAA, NPInter mature

microRNAs (6):
- hsa-miR-130a-3p
- hsa-miR-130b-3p
- hsa-miR-152-3p
- hsa-miR-19b-1-5p
- hsa-miR-223-3p
- hsa-miR-455-3p
